Organism: Homo sapiens
Source: TFLink, small- and large-scale evidence (part 4 of 5)

Targets, continued:
IL1RAP, B4GALT4, STIMATE, TXLNG, SFR1, NOP58, SIRT3, FRMD8, JPT1, IL34, RGS19, UPK3BL1, OR52H1, WFDC5, CATSPERQ, RALYL, GRB2, GEMIN7, AIP, SRPX2, UBXN2A, ZNF611, BORCS7-ASMT, ZNF761, PLEKHF2,
RNF34, SLC9A9, ITPKB, CFD, MARK4, SLC25A26, ARID2, FOXP4, SETD1B, SLC4A2, MUC22, CC2D2B, HS3ST3B1, VAX1, SLC30A10, BORCS7, KRTAP10-9, BORCS8, TTI1, TIMM23, ZBTB32, PTK6, CSN1S1, YIPF2, NOXO1,
RARS2, PMP2, ZNF726, SCGB2B2, PFKM, POLE3, FAM86C1P, NCK2, GCN1, C16orf54, SUSD2, YIPF3, CNR1, ZSCAN31, RPL13, ETS2, RTL8A, WDR45, DEGS1, ZCCHC10, TOR1AIP1, RPA1, NCK1, CORO7-PAM16, IGLV4-3,
CEP20, PTCD2, FTCDNL1, KCNN3, TBC1D13, CELA2A, NR4A2, ZNF665, NUDT2, MRPS9, UBE2G1, FBXO41, TSC2, HS3ST2, RPS10-NUDT3, MBOAT7, LCN15, CIITA, RPN1, DKKL1, CAP1, TPR, OR13C2, PTBP1, ZNF329,
MCTP1, ARHGEF39, EIF5, FAAP20, WRAP73, USH1C, EML6, SMC6, TRERF1, TRGV9, VASH2, VMO1, TIMM8B, NSUN7, SNX11, PRKAR1A, SUMF2, ARRB2, ISOC1, DDIT4, RNF6, PLCD3, CERS1, LACC1, MISP3,
RPL39L, PABPC1L, PPM1K, PRR4, OR10G2, PTX4, KLK2, SERINC1, SLC25A45, LRCH2, MAN1A1, ARL17A, HSPBP1, KRT24, CGAS, TNFSF13B, CPNE2, NKAPD1, PPP1R13L, STRN3, DCAF8, FBLIM1, GIMAP1-GIMAP5, RNH1, CD1C,
RTP1, KDM5D, NUDT4, LPCAT4, COG7, TMEM237, EID2, PIK3CB, YTHDF2, ERVMER34-1, RABAC1, ST20, KRTCAP2, DHCR7, GAPVD1, SLC12A7, FOCAD, EPCAM, KATNB1, KLHL6, COMMD6, ODC1, TBCC, ZNF577, ANXA2,
ATP9B, KLHL3, TMT1A, CARHSP1, CCDC170, UBE4A, PRPF19, DNAH2, SDR39U1, LATS2, DLX5, TSLP, GPRIN1, MRPL20, PSMD12, CCL3, OR2F1, GLB1, XPO1, CAVIN4, KLHL42, MAOA, TRAPPC4, PIGT, LARS1,
GMDS, CHRAC1, ACOT2, ELSPBP1, FBXO45, SMPD4, PLRG1, RAD21L1, LDHB, ZNF317, PHF6, ZNF10, GOLT1A, NADK, MGAT5, C17orf100, C19orf84, ASNS, LY96, HACD2, DYNLL1, ARMH3, EDNRA, FXYD2, LMBR1L,
ZNF775, OGFOD1, NEDD4, CGREF1, ID3, AZIN1, GPR87, PPA2, TMEM120A, KRT77, INTS15, RASSF6, ITIH5, VIPAS39, TMEM107, ATP5PO, SDHA, TMED8, CLPTM1, CADM3, TGM5, AKIRIN1, SSX3, APTX, TRIM67,
RHOB, TP53BP1, ZNF416, ZBTB7A, RGS3, CYLD, PIWIL3, RCCD1, RNF39, ZNF347, FLRT2, SPRYD4, SFRP5, RPP30, AMMECR1L, JARID2, MAK16, TCF24, SEC23IP, SLC20A1, POU5F1, NPDC1, UNC93A, FABP3, ATF6,
CLINT1, LRG1, CCZ1B, LDLRAP1, TAS2R13, TMEM80, RBM20, VPS13D, HABP4, SLC24A4, PLD2, TRAJ2, CNIH1, SLC25A35, SLC7A7, SFTA3, UBE2U, S100A11, ZNF415, RPUSD4, PGAP3, OR8I2, RNF113A, FAM89A, ENTREP3,
LIX1L, CES2, MTA2, ZNF518A, IDNK, NHLRC4, PWP1, WDR24, GDAP1, FNDC8, GDF15, CCNA2, RSPO3, KCNH4, AQP10, NR1H2, BAIAP2L1, SUPT6H, FBN1, VAX2, S100A6, APC2, RNF144A, DMAC1, SEZ6L2,
RLN2, IL2RB, F2RL2, TCL1A, GPRIN2, FLCN, ZNG1E, ICAM1, TMCO2, PCDHGA11, DRD3, RPS12, AMOTL2, CXXC5, SLC16A3, ADGB, PCDH1, DNAJB9, TSPAN1, RNF111, ETF1, NCAPG, RPS7, GNB1, ATOH7,
PHLPP1, URGCP, C4orf46, MCFD2, CYP2C9, UTP3, HMGCLL1, TRBV6-1, ATF2, ZDHHC9, ACTC1, NSMCE3, POLL, CCDC117, RAB40A, LIN37, SMU1, CD96, TACR3, MRGPRX1, CEP295, AGMAT, PDGFRL, ATP5PF, SYT11,
CTAGE1, INMT-MINDY4, RCC1L, ANXA13, PTGES3L, OR2I1, IPO4, RAPSN, CLK4, LRSAM1, TSNAXIP1, MLF1, ARL14EPL, ZNF598, ZNF484, CTSO, RBM10, HAS3, TIMP3, MED15, MARCHF9, KTN1, PRR5, EIF3H, LAMC2,
TMEM143, RNF112, ZNF443, EXOC2, CDH26, SERPINA9, DFFB, ARID4A, DUSP1, KBTBD3, C4BPB, PLA2G4B, SPA17, ZBTB20, F8, KANK3, POP4, PITPNM2, ADAM30, YAF2, MAP1B, FBLL1, S100A16, DDX3Y, CEP112,
SLC16A7, KCTD19, TSC1, GARIN1B, SPDYE4, TBC1D22B, MICAL1, GSDMC, C11orf91, ACAT1, ELL, RNF151, TUBB3, CREBL2, GALNT3, DIP2A, CGB7, PRIMPOL, TEX12, CCDC186, MRPS26, OR4D2, IZUMO3, FBF1, CRISPLD1,
ZNF558, UNC13C, TMSB15A, DCAF10, TEK, MUCL3, NDRG2, C7, LCT, CD300C, TMEM214, PRTG, MCMBP, CENPN, CNGA3, TPI1, ARL6IP4, PDGFRA, SORL1, TSPAN17, ZNF697, CCL7, LRCH1, STARD3, CCDC136,
IL11RA, SFXN4, NPLOC4, ISG20, SPATA31G1, KY, GARS1, CBR4, SYS1-DBNDD2, CTPS1, SUGP2, RUFY3, SLC40A1, CAPZA2, OBP2B, ZNF44, MGAM, SLC3A2, SLN, COA7, CD24, KIAA2013, CDK4, OXGR1, BHMT,
FOLR2, UTP20, OTUB1, ZKSCAN3, TRBV16, SEL1L, SP9, NOC3L, CCS, TIMP1, WFDC3, ASXL1, ECM1, LMOD3, PCOLCE, OR2J3, ABRAXAS1, APRT, STEAP1, OGN, ITGAE, CTIF, MADCAM1, H2AC4, MYLK2,
SCG5, SYNM, YPEL4, SPNS1, NALF1, C2CD4D, MBOAT2, MMP28, BTG1, PIK3R1, DDX49, HAT1, ARFGAP3, PTCH1, REPS2, BEX5, PLEKHO2, DEPDC7, POLR2I, SH3BGR, NCAPD3, HELZ, ZNF777, R3HDM2, PINLYP,
TRANK1, PAAF1, PSMA3, HIC1, ZNF679, EVPL, BMP7, PKD1L1, FRMPD3, ARF4, HPSE, LTB4R2, XPO6, TRAJ32, EFHB, MYL12A, MISO1, CNPY4, SPOCK2, CIAO1, SH2D4B, TMEM94, LRRC46, PLP1, LDHAL6A,
SYCN, HSCB, MYOM2, NDUFAF3, INF2, ZMAT1, PTPRF, ZNF408, SMLR1, ZNF429, HBB, KANSL1L, ERLN, CMTM3, KATNAL2, AKAP8L, DIRC1, PDLIM2, PPP1R1C, ARMC7, TAC3, CCDC69, ARHGEF17, COQ2, MLKL,
WDR74, ABI3, HMGN1, TBXAS1, ZFTRAF1, JUNB, TMEM230, PLEKHM1, NSRP1, CCDC54, MTTP, C1QTNF3, SHFL, EFNA4, TRBV17, GNAS, TCF7L1, HLCS, METTL8, CAD, TREX1, RELA, CPNE5, EVPLL, RAB7B,
PIP4K2A, POPDC1, COA8, ANKRD36, PHF8, UTP18, SPIN1, HCRTR2, VIPR2, OR8K1, KIAA1549L, PPBP, EIF4G3, SKIL, PSTPIP1, WDR20, CKLF, PGGT1B, DIAPH2, SMARCAD1, TAF1, CMKLR2, MINDY4, MOBP, PRKAR2A,
AADACL2, PRG2, ARNT2, OR2AE1, USP47, ATXN1L, PURA, PLCB1, ZNF180, PFKFB3, TKTL1, FAM13A, COPS7A, TERF2, CAPN7, ASMTL, SPSB1, FJX1, ACTR3, TMF1, SH2B2, MT-CO2, MNT, APAF1, SFT2D2,
FLG, PPP2R3C, CHCHD1, SCG2, UBAP1L, STMN3, CXCL6, SLC4A8, EMC8, CD34, UBE2K, TMEFF1, HELQ, ARSK, ZNF319, CFAP97D2, ALDH1B1, TCP11, BCL2L11, VGF, C4orf17, TULP2, ESPL1, IPO11, AVPI1,
CST5, UNC13A, ADORA3, ESCO1, DCAF4L2, CALHM6, TMPRSS13, HIVEP2, FBXO32, LCLAT1, LBH, LEPR, RNASE6, PIRT, ZNF488, OR51V1, KIF12, CDKN1A, ZNF773, ZDHHC23, SPATA4, RND1, WRN, IGLV2-14, CEP85,
TEKT1, PTTG1, RBM26, TRIM36, SPINK7, MARS1, MCOLN3, QSOX2, OR51G1, PAK6, TKTL2, OPLAH, KRTAP9-9, ZNF852, TMEM221, UQCRC1, EZH1, GSG1L2, RD3, PODXL, B3GAT1, TNFRSF10B, PPAN, SLC38A10, NEK3,
STUB1, DBP, ASPM, SERPINE2, TRAV9-1, NOD1, PJA1, RAB14, STK24, OTOGL, EBLN2, MRPL2, ZSCAN2, RBMS3, SOSTDC1, EYS, ICA1L, CST9L, NFATC2, PRKCD, ASIC1, DYNLT2, TBCB, SPRY1, C16orf46,
GJA9, NDUFS3, EFCAB3, PDE3B, IFNK, PFN3, POU1F1, GCH1, SLC9A8, RSBN1, SLIRP-OT1, PAG1, PCDHB15, TSFM, SLC67A2, AKAP7, MIA3, FAM156A, ANKS3, FAM111A, DCAF12L1, NFE2L3, SCN7A, SULT1A2, ACAT2,
ISLR, RCC1, ZNF740, PRSS36, LYSMD3, SLC6A12, CYP3A7, FKBP15, CSNK1D, SMYD2, MED24, CYP2U1, CLDN25, GALK1, MYL12B, MRPL43, NRROS, CAPSL, QSER1, SYNGAP1, IBA57, LANCL1, TRAV12-3, FARP1, CT62,
COMMD4, ZNF823, ETFBKMT, FOXN2, HOOK1, N4BP1, SH3D19, KAZALD1, HCN1, TPM1, SLC50A1, C1QL2, SMARCA2, TDRKH, BARHL1, MT1HL1, AADACL4, SHOX2, NCKIPSD, XAF1, KLF14, TOB1, DAPK2, SELE, MACF1,
ESRRA, ATP5PD, PABPC4L, CD74, TMCC2, RBMX, CYP4Z1, IGFBP4, HK2, CLDN22, NT5C2, HEATR1, MAZ, SLC17A2, BMPR1B, CEP162, APEX1, TMEM39A, SLC2A1, AP1B1, ECI2, QPRT, BAG5, CD68, ZFP1,
ZBTB24, PTBP2, LRP2BP, IGFBP6, THBS4, SEMA5B, HEPH, PXN, BRINP2, MKRN3, SHLD3, UXS1, UBFD1, RNPC3, NDFIP2, PRDX2, OLAH, IARS1, THAP9, AADAC, SLC10A4, GFOD2, FAM124B, GPR42, NTSR2,
CELF6, ZNF79, DNAJA1, GRM7, MYH9, DNTTIP2, RASL11B, ZNF776, NAP1L4, AKR1B10, FTL, ABCG4, P2RY11, RTL8C, FCHO2, BECN1, GALNT8, ZNF257, NOL9, ELF3, TOP2B, N4BP2L1, AMELY, HNF1B, PROM1,
CP, CSAG2, IL19, HDGFL2, RAB4A, HOOK2, OR5D14, ANKDD1B, RTL3, OR11L1, GLG1, SPATA20, PLD1, ACAD8, OR5D16, ZFY, RNF186, HDAC7, CRISP3, ISM2, LDLRAD3, RPS5, CDKN2D, KANSL1, MANEAL,
UBR1, MANF, PPP1R9A, ODAD2, KCTD14, ATP23, FREM2, TRAF3IP3, NCF2, C1QTNF4, MMP13, LRRC74B, GRHL3, CHST15, FBRSL1, SNTG2, NEDD8, ADAMTS19, CYTIP, SKP2, MTF2, AGBL2, GRK4, ALG3, FBXO7,
CLUH, LPAR6, FABP5, CD163L1, PDE5A, TNFRSF13B, SLC24A3, FAM199X, DPT, NAT9, EARS2, ZBED1, AMN, ZNF622, FAM174B, CNGB1, PPP2CA, ZNF575, UBE2J2, TRIM71, PRKD2, C1QTNF1, CCZ1, RGL3, GCNT3,
TUFM, TRDV1, MBTD1, LHX6, CPNE9, EDEM2, FRAS1, REEP2, MPPE1, SLC35F3, RASA4B, TMEM50B, CYP7A1, CASP1, FADS1, CISD2, RP1L1, H1-4, TSTD1, COLEC11, NYAP2, HLA-DOA, B3GALT6, CREB3L1, ZNF442,
CCDC169, IGKV2D-40, TIGD6, KLHL23, ELK4, RDH14, RNASE11, IGKV1D-17, ANGPT2, NDUFB11, GPR25, TMEM234, CASZ1, ANKRD13C-DT, COL19A1, LZTR1, MS4A4E, APOBEC3F, SGMS1, MMP27, PM20D2, OTOR, ACP2, OR10X1, CKLF-CMTM1,
GORASP1, COPE, WDR82, PRDM9, STRA6, MELTF, PCDH12, C19orf38, DUSP4, MYEOV, HERC5, FDXR, AHNAK2, PLEKHA1, BCAP31, CRIPAK, ODF2, PLEKHD1, FAM50A, CAMLG, TRIM39, TMEM14B, ZBTB6, CCDC144A, RALB,
ZNF132, HPCAL1, MLLT1, MCEMP1, PYHIN1, MAK, EIF6, PRSS51, OR5K3, LPAR5, SCNN1D, DPF1, CLIP4, MPP1, NKRF, ABCC12, TEX261, P4HB, GAL3ST1, TRAPPC1, CACNA1I, CCDC188, CA12, RTN1, OR7G2,
HORMAD2, LHFPL5, NUP107, ZMAT4, ZNHIT2, HYPK, STXBP6, ADGRD1, GGACT, ANGEL2, ZNF544, HHIPL2, SLC12A5, NCOA1, ZYG11B, ITCH, AKNAD1, TTC31, KRTAP3-2, NUP43, FHOD1, PTP4A2, B3GNT2, MEST, LSR,
ANAPC4, ANKH, HSPA13, ARID1A, MACC1, SMIM10, PFDN6, ZNF440, VN1R1, MTRES1, RASSF7, HPS4, FCRLA, HSD17B2, LIPT1, HOXA9, LIN7C, KCNN2, CHCHD10, FCRL2, KCNQ4, DICER1, PLXNB1, MRPS6, PTN,
CAMK2B, MRPS35, MRPL44, GPI, FBH1, CCDC18, IRF2BP1, CD69, SPAG8, SLC1A3, CRCT1, TIA1, YIPF4, CALHM2, TNFRSF10A, CLTC, HSP90AB1, DPPA3, NDUFA13, CD83, NFASC, TRAJ59, SLITRK4, RHOF, EPM2AIP1,
SLC25A11, OTOF, ACAN, SFRP4, EIF5A, CHST2, DENR, SERINC4, ADGRD2, ARHGAP32, TIGD4, PDXP, SLFN14, TMEM151B, COG8, CARD11, BRD4, SYT1, EIF1, BBLN, DIS3, GTF2H5, PSMB8, MAGEL2, RIMKLA,
ARV1, LGR5, PPP4C, TRAV12-2, INSL5, DTHD1, CYP4F8, FGGY, SUV39H2, OPRD1, TNIP1, PYROXD1, TMEFF2, ZNF439, SLITRK3, KRTAP5-11, NUDC, ANAPC5, SMG9, NUP54, IFT46, XAGE5, MOB3A, RNPS1, TMEM260,
HIRA, NOAZFP, PRR14L, POFUT4, ETS1, IFT70A, SNRPB, AURKA, RPL7A, BACH1, KNOP1, CHAMP1, QPCTL, SLC24A1, ANXA2R, DNPH1, ALK, ZFHX4, ADGRF1, SLC2A4, MIS12, CALB2, RPL3, GTF2F2, SLC71A3P,
ZBTB44, ZNF713, EIF4A3, HLA-DRA, RIMS2, VPS72, SH3BP5L, CHKB-CPT1B, EED, BBX, COA1, PPP1CC, ADD3, ZMAT3, IL1A, HIP1, SERP1, MBD2, POLR3B, ANAPC2, TDRD5, SYSRN, EML2, COPB1, C6orf52,
SLC36A1, SLX9, MBOAT4, FOXL2NB, NOX1, C22orf15, PGK1, IPCEF1, ZNF248, NEBL, RNF139, YY1AP1, CYSRT1, HSF2BP, RUNX3, C10orf55, ZKSCAN5, LPA, ZNF746, IL1R2, HPD, TRAV23DV6, NUDT14, ZNF33B, OR51I2,
ORMDL3, SNAPC1, NNMT, MRTFA, ZNF580, BMERB1, GID4, EQTN, PPP1R14D, ELF2, RANBP10, IGLJ3, C1QTNF9, RENBP, NCF4, LYSET, PASK, GASK1B, SLC10A1, COPB2, FOXG1, REXO5, TRIM23, MAP3K7CL, SPEG,
DUS3L, HSD17B14, SIRPG, LRP1, MIER2, ASPA, DGAT2, LILRA1, DTWD2, UNC5D, TDRD6, C14orf39, ARHGEF9, WDR7, ZAR1, SPTBN2, QTGAL, TIFA, CTNNA2, GSTO2, EXOSC3, PRPH, EDF1, SPACA1, LAMTOR5,
CCDC9B, MED29, AKNA, TXNL4B, SMIM10L2A, BAZ1B, VPS37B, SND1, FRMD6, PPAT, TMEM86A, ZNF593, CD163, UNC13B, KIAA0753, NKAP, MYO19, TENT5A, C17orf58, RBPMS, ANKRD18B, SLC4A1, FBXW10B, SUMO3, CERS5,
TUBB4B, TIGD5, FLVCR2, GSR, MEPE, IFT57, TMEM239, STH, CETN3, ZFHX3, OR51J1, HACL2, FAM32A, MYL3, EVC, ATP8B2, CFHR4, DELEC1, PCGF2, MOGAT2, IFNA5, FKBP4, SCAMP1, TMEM232, PLEKHA4,
FAM174C, MYL6, SPATA2, DRC2, MSRB1, CHORDC1, SPEN, BZW2, ATP8B4, DMRTB1, NECAB3, MPV17, RABGGTA, DNA2, KIF26B, ZNF320, LRRC37A3, SMDT1, FAM168A, CALML6, C1orf53, SYN2, COTL1, ALG12, FUBP3,
MEGF8, MT3, VWA5A, HEY2, RAD51C, PAPPA2, ATP6AP1L, TYMP, PIKFYVE, TNPO2, ZFP64, KMT2D, DDX60, FRAT2, NCKAP5L, RSRP1, CEP76, ZNF572, CACNB3, BMP8B, PLSCR2, CRTC2, HS3ST1, ZNF333, PCDHGA5,
CD101, YJU2B, SUFU, CDKN2B, MTMR10, KLF13, RGS6, GPX2, GLCE, DEPDC5, SPG11, ZFP57, H1-10, SH3RF3, ARHGAP17, KRTAP8-1, TEAD2, CCDC88A, SHANK1, SUPT5H, AP1AR, ORMDL1, NEK2, TCTA, POC5,
FBLN1, METTL5, BST1, TMX3, LSM4, CBLC, KIF4A, ZNF521, CTSS, C10orf105, ANKRD35, PARL, HCN2, MAST1, NLK, CLNK, KDM4A, FHAD1, PKIA, CARM1, RASSF4, IFFO2, IFIT5, IVL, UBE2E1,
TNIP3, RNF214, IGSF23, GOSR1, PLEKHG1, RAB3GAP1, IGFL2, MAP7, PRSS1, ZFAND5, DACT3, KCTD9, SYT16, UQCRB, CSH2, YAP1, ZNF229, ZCCHC8, MEX3A, HYCC2, PCNT, MOB3B, USP38, DOC2A, OPALIN,
HSPB9, ATL1, HYAL2, WAS, SAXO5, MTRNR2L8, VCF1, THSD7B, SIAE, RNF38, TSPAN15, MCCC1, SNU13, PBX1, STAG2, PNN, OR6Y1, VIT, RCN1, CD40, L3MBTL4, CXCL16, PELI2, ZNF671, SLC5A6,
MADD, PNPLA1, WSB1, CTNNAL1, UGT1A10, SYTL5, PDE8A, RPP21, ACOT8, RIT1, LBHD2, RABGAP1, TIPE2, C10orf67, FABP1, TOGARAM1, NAT8, MRPL39, HDAC4, TCF7, TRBV5-4, NKAIN2, CXCR2, RASGRP1, FBXO9,
PABPN1, TPTE2, DNAJC24, MS4A4A, PHYKPL, LIPN, B3GNT3, SNX16, TMEM182, COX5A, POLI, CD47, LTF, ADI1, TP53INP1, THAP3, PLCZ1, HSF2, DISP2, RPL41, MAML1, MAP4K4, PIGQ, ZBTB16, NAA11,
DEK, C6orf118, YAE1, MR1, CD55, SLC5A1, NUDT11, C11orf65, POLH, OSBPL9, CLMN, PURG, KLHL8, SAXO1, PEBP4, BRD8, PGA5, EMG1, MRPL57, PHLPP2, PPIF, NXF1, SYNJ2, BRD3OS, SUPT4H1,
WDFY1, TRAJ57, SLC1A1, PLIN3, FOXA1, ARL3, MACROH2A1, GAREM2, RIC1, C1QA, KRT7, TMEM256, RALGPS2, MAP3K2, PRKAG2, SH2D6, AHCY, CCDC102A, EIF2B1, PDE2A, ANPEP, SOX17, PDZK1, SPATA21, CCDC121,
ATXN7L3B, E4F1, RAPGEF4, IL21R, LILRB4, GRAMD2A, INTS2, PDE6C, NAGS, TRMT1L, TM4SF18, DEFB124, SIGLEC6, OLIG3, TEX46, PRKCE, HACD1, WLS, C11orf98, USP46, MANSC4, ADHFE1, TENT5D, SLA2, NAP1L1,
CCDC180, KREMEN1, IGKJ2, OSR2, CRP, TRAJ33, EAPP, GOLGA7, UBTF, RAB11FIP1, FKSG54, BSPH1, RNASEK, CD160, IFIT3, MORC3, TDRD7, REV3L, WAC, PORCN, H4C7, ZNF547, PNMA1, INHA, SPINK13,
KDELR3, ATF7IP2, MYBL2, TLCD1, MCM3, ZSCAN22, ZC3H3, ING5, IGSF21, SRGAP2, CASP2, S100A4, CSTF2T, HSD17B3, C1orf74, SLC25A4, ARSD, C11orf71, NAA40, XPR1, SLC5A3, ZNF83, DLAT, NAPB, MNS1,
MMS22L, GEMIN6, APOA1, PDP2, AUP1, ZNF783, RC3H2, PPM1B, DRAM1, NCAM1, LRRC59, GNS, WIPF2, NHSL1, IL33R, ZNF510, SLBP, SUPT3H, IQANK1, C2orf76, CYSLTR2, ANKRD23, ATAD2, RAD1, PPIL3,
RETREG1, SMAP1, RGS13, NBDY, IQUB, NIPA1, ZNF345, ARL4A, ADAMTS7, PCED1B, UBE2G2, OR2AT4, SERPINI1, BCL7C, TMEM87B, SPATC1, KLRD1, NECAP2, SRSF8, CHRNA6, MEIS1, UPF3A, TBC1D10A, LIPI, PITPNB,
HSPE1-MOB4, TRDC, DNAAF11, FAM81A, CMSS1, MFAP3, TANGO2, FAM237B, CRELD1, ABCD2, THRAP3, EBPL, TMEM204, TP53TG5, FABP6, SOAT1, ZNF878, MARVELD2, ESS2, AKAP5, TTC21B, NCOR2, PPM1M, IST1, CHRNB4,
RNASE10, MYO1B, RNF220, DCLRE1C, HPS3, PPP2R2A, MPI, CDKL5, OR4K14, GCLC, HOXA5, UBE2O, PAX6, CWF19L2, BEAN1, ACAD10, ROCK2, PTGR3, HNRNPA1, TMEM105, EIF3F, COL1A1, AMN1, UBL4A, KBTBD11,
ARHGEF38, OR2AG2, ABCA9, AHR, TMEM37, ATPSCKMT, MPHOSPH6, LUZP1, TRAJ47, CERS6, TMEM255A, NCBP2L, HIBCH, CMTM2, CAMKMT, SMIM9, IPO13, VPS50, CNTD1, MROH2B, PLCG1, CHRM1, CD9, GPR84, SUMO2,
MEOX1, NOC4L, UBN2, DNM1, TRAV30, LRP12, TMEM63A, LEMD3, GINM1, MAPK8IP3, SLC38A7, FGB, ATP6V1G3, C19orf33, A2M, TMEM116, GNL3L, TSLIG3A, IFIT2, POLR2F, COX6B2, INKA1, FDFT1, SVEP1, EIF2B5,
C1orf50, CBR3, GPR146, PPP1CB, APOH, RPGRIP1, SLC4A4, SNAP91, TSHR, RACGAP1, CCDC90B, WBP11, MARCHF6, PIGC, DNAJC19, DAB2IP, IL4R, APBA1, DDX52, TMEM106B, BCKDHB, VWA7, RIOX2, PTS, ERC2,
TTBK1, MTLN, TIPRL, NDC80, DPH1, TRAJ4, MDGA1, KDM4C, TARS3, C8orf33, ZNF224, DEPTOR, TRPA1, RBP1, NDUFB5, CUEDC2, VMAC, NSUN2, ALLC, SNX29, GRIN2B, DSEL, TAF15, RBBP8NL, ARL6,
NEUROD2, TAS2R38, PCSK4, SCRN1, TNFAIP3, BATF3, CYB5B, SEMA3F, EIF4EBP2, PPL, SEMA7A, SRC, ZNF280A, ADAMTS3, TTPA, ENTREP2, SLC9A4, GP1BB, PRPF38B, SUB1, TMEM161B, AP3S2, MISP, CELA3A, RETNLB,
C12orf56, CES1, RABEPK, PPM1A, TPMT, P2RX7, ARHGAP11B, GJA10, TXNRD2, MATR3, SLC45A3, SPOUT1, IRGM, FOXC1, MTHFD2L, DCT, MYOZ3, ANKRD40CL, VOPP1, NDUFA12, GGCT, PCDH9, FGFR1OP2, ITPR1, PCDHA1,
PLEKHA5, GLRB, ADRA1A, MREG, ESYT1, THAP10, ITGB6, ELOVL1, VAT1, GOT1, HPSE2, CHCHD3, CSF2RA, EXTL3, CGB1, MPO, CHCHD4, PHKA1, HTR5A, FRA10AC1, PRSS2, CAPN12, NAALAD2, MED28, AGBL1,
MARCHF4, OSTN, RPS16, NME6, SEC63, SLC4A7, FBXL8, KRTAP15-1, ANKRA2, C20orf96, HGD, SDCBP2, MRPL40, GABRR3, ABCB8, MMP10, FUT1, NDUFAF7, KRT34, HMBS, NDUFA1, COLGALT2, MMAB, MDH2, FKBP10,
FUT7, LHX2, AMT, ISG20L2, EFCAB10, MT-ND5, DNAJC9, ANKIB1, TREM2, UBE2E3, NPIPB8, PTPN18, FADS2, MINAR1, PLAGL2, ALDH1A3, KTI12, SEC14L4, LPAR2, GAS2, GXYLT2, ALAD, WDHD1, CCDC71, SENP7,
KHDRBS3, PPP6C, MT-ND6, ELP5, CA11, SLC27A2, CUL4B, CITED4, CST3, EMD, SCARB2, SERPINA7, CYP4V2, DMAC2, TRIM6, ZNF492, COMMD3, TUBA1A, IFRD1, TLCD4, ABLIM3, TNFAIP8, RHBDL2, CALHM4, TRAJ22,
CDR2, BCL2L1, WIPI2, NHSL3, TNF, OR5K2, PICALM, NANOS3, C17orf75, LAMA2, SPANXN2, GPAM, SCYGR1, FCAMR, MBL2, UNC5C, ASXL2, NUSAP1, DEFB114, DDRGK1, IL16, PSMB1, PHF24, SLC29A3, MAGED2,
NT5C1B, CDH23, TRIM34, WBP1, SEC22A, SLURP2, MAFG, PLA2G4E, INO80B-WBP1, BCL6B, ZNF562, GBP3, ITM2A, GRIK2, CASP4, A1CF, MRPL18, CCDC85C, GZF1, MEPCE, NDUFB9, ANKRD34A, FXYD6, GEMIN5, KDR,
EEA1, MESP1, SHROOM3, MST1R, BPHL, L1TD1, TRIR, CES4A, POLR2H, PGGHG, MIA, S100A1, PLA2G2D, NPM1, HDIP1, CCNG2, NOP56, GDE1, TRPM7, S100G, PLXND1, PBX3, ARPC4, ARSI, CHRM3,
DAW1, LIPT2, SI, IDE, MASTL, CWC27, SLC22A12, HPS6, SACK1E, PHOX2B, TAF2, CDH18, NAB1, RASGEF1C, NCBP2, ARPC5, DNMBP, SLC9A2, AMPD3, KLHDC1, CSF3R, NIPSNAP3B, NPTN, FIGN, SMARCD1,
PHF3, PAM16, KLHL26, DYNLT3, BPIFC, ATAD3A, MCAT, BFAR, LMBRD2, STARD10, FSIP2, SLC39A9, TRAV21, BRD1, MICOS13, SBDS, DENND5B, MUCL1, THEM6, SLFN13, SPMIP10, GPR15LG, NFIB, CCDC146, SLIT2,
FMO1, DCST2, CACNA2D3, NIPSNAP3A, KRTAP12-3, SYT13, PLSCR5, NPAT, PI4K2A, SPICE1, LAT2, WNT10A, PAM, EIF2B3, KLHL17, TTC23, NPVF, PARK7, DPP4, EXO1, DNAJC5G, SCAF1, ZFYVE16, EXOSC2, PCDHA8,
ZNF432, CPAP, RPP14, IZUMO1, ILF2, IRX2-DT, LEP, APOB, ZSWIM5, PPP1R3G, DNAAF3, ZNF155, INO80E, NOD2, ATP6V0C, TENM4, ERVW-1, CCDC83, HEXB, ZNF527, C7orf57, KIF23, CLIC2, ZHX1-C8orf76, SRSF9,
RNF17, SHOC1, PRDX6, IL26, HNRNPA0, RDH11, ARHGEF33, ITGA6, OR1E2, CARD8, HNRNPLL, TDP2, NDUFA10, TRAV9-2, WDR4, CCM2, FNBP4, UNC50, PYGO2, EP300, WNK4, ZBTB43, NDUFC1, DIP2C-AS1, CDH17,
SSTR1, NBPF12, C17orf67, MRPL9, EFNB1, TMEM184B, TRAPPC13, KRTAP10-6, MMP20, IVD, CFH, ZBTB17, GIMAP2, GLYR1, INHBE, SLAIN2, SBK2, ZC3HAV1, HMGCS1, DNAAF1, DENND2D, PRRT4, PDE6G, ZNF620, EFHC1,
SOHLH2, CCNB3, IGLC1, RERGL, MT1F, VIRMA, SART1, MAP3K9, SLC1A2, CLVS2, MUC5B, TXNRD3, ZNF664, RHOBTB1, TRPS1, GNAI2, FLNA, DCTN1, EMILIN3, LRFN5, ASB3, DMAC2L, IGHV3-20, ANO4, ZNF765,
BOP1, KDM5B, RIPK2, GSTM2, ZNF750, OXLD1, ZNF844, CLEC1B, NME9, RAB8A, NCKAP1L, LINGO2, AASDH, COX17, VCL, CLEC4E, HROB, ALKBH1, BIVM-ERCC5, GRIA3, HCK, WNK1, CYP39A1, MRPS30, SHPK,
SPDYC, DZIP1L, TAFA3, CNTNAP1, BCLAF3, VIP, LDLRAD1, PXMP2, FXYD5, CHTF18, TAS2R10, S100A12, TMEM229A, HLA-DMA, FBXO17, CREB3, UPP2, NFE2L2, SLC15A2, PIGZ, IL33, TAAR8, NBPF9, PIGB, HPS5,
ABHD1, ANXA7, CRPPA, SCAMP4, HERC3, DDX19B, CILK1, SIRT2, CSMD1, NCKAP1, FAM194C, SLC28A3, TK2, ZNF862, KLHL22, JPH2, HINT3, TUBB6, INKA2, SNAI1, SLC2A14, SHARPIN, HNRNPH3, TFE3, MAGED1,
SUGCT, MYO16, DAB1, SLC66A1, TGM4, TRIM44, STK35, TSPAN10, P4HA3, OR1C1, LPCAT1, TAB3, SNX17, SLC51B, KDM1B, P2RX2, CLIP2, MLF2, PIGBOS1, ZBTB9, IQCH, ARMH4, C1QTNF3-AMACR, TOMM22, CDC20,
NPAS1, GALK2, CENPC, TOGARAM2, SF3A3, RASL11A, C9orf57, CCDC27, AP5Z1, SIGLECL1, ADGRE3, SLC26A5, TACC2, TIMD4, CHPF, ADA2, CCL15, KIF16B, C11orf21, FSAF1, TBC1D23, GLRA3, MAD1L1, RNASEH1, HSPBAP1,
OXCT1, MTCH1, NFE2, IKZF4, RGS10, DUS4L, ZNF267, SSH1, EMB, MYO1F, ATAT1, PPP1CA, RPS24, NODAL, ADAM11, MTFR1L, ACSM5, OR2T27, FDPS, OR13D1, ATP1A2, SSBP4, PPP6R1, WDFY2, TAX1BP1,
SPTSSB, GLIS1, NUTM2G, SLC33A2, COMMD1, NT5DC4, ATP6V1E1, CDK7, AHI1, LIMD1, ARL1, PGM1, SPRY3, CASC3, RAB35, GMEB1, GPR108, SWAP70, RPL37A, SEC61A2, SEMG1, UBQLN2, TRAPPC2B, GUCY1A2, METTL4,
ATRAID, HIPK4, APOC4, EIF5B, LCE1C, ACD, HSPB1, TEX13B, RALBP1, PCMT1, GCLM, LAD1, SPON2, ABHD11, PTH1R, ZNF223, MRPL36, IK, PNMA5, RPS8, OTUD5, CD177, FNTB, PLA2G4C, TSACC,
MORN4, PIK3IP1, PLA2G2F, ELMO3, DSC2, SMAD5, MDFI, SLC5A9, TMEM270, NAGLU, REXO4, MATN2, TRIM2, SLC22A31, LIN28A, ZNF184, PALD1, GANAB, CAPN11, C20orf141, MAPKAPK2, AGAP2, RNF145, GRIA4, ESM1,
LMTK1, FRMD4A, CCNT1, DLGAP1, SPINK14, WDR72, CFAP45, TSGA10, SHE, PYCR1, CDH6, RASEF, PCDHB14, AKAP1, F2RL1, PHLDA1, SSUH2, APH1A, PSAPL1, ZNF584, KIF13B, SYVN1, DCDC2C, CKB, TRIM16,
NMUR1, NCSTN, GUK1, CHRNB2, TSN, USP13, VPS53, PABPC4, LRIT3, SIM1, BPIFA3, ACTR1B, OR9A4, BRD10, TRAV40, ZUP1, RARS1, LRIG2, RRP8, HS3ST3A1, BRD7, PCDHB6, DARS2, RUFY1, PDLIM4,
L3MBTL1, HYCC1, SLC2A9, SMAD6, PDLIM1, ARF6, MEMO1, STMN4, PILRA, FST, ERP44, MOB3C, ANGPTL2, NRG2, UAP1L1, LMO4, CSNK1G3, FBXL17, CCDC127, BRAF, AQP2, TNFRSF11B, CD84, KIF14, MRPS15,
NDUFB8, KRT25, EPG5, RXFP1, CCPG1, AKT3, DHTKD1, PLXDC1, SMIM18, FCSK, NUP50, ARMC8, COASY, PMM2, PAPOLA, METTL23, MYO18B, LMBR1, ATPAF2, RRM2, SNW1, WARS2, TYRP1, UBAP2L, CCDC8,
PPP1R15A, DPH5, SLC43A2, UQCC4, TMC2, CEP15, HOXB7, DDN, LRRIQ1, SSPN, ITGAM, GSTA2, AASS, GLYAT, C2orf15, CD72, MTHFR, MTURN, AEN, TSC22D4, FNTA, ANGPTL7, DNAH11, RPL14, EHD3,
CDC37, LLGL2, BTG3, LMO3, PPT1, NR5A2, ZNF273, RPL23A, EOLA2, HAUS1, MEGF9, FMN2, IQCF3, ALG11, KIAA0825, OR6K3, THG1L, SIRPB2, SLC39A2, SMPDL3B, DPP10, HOXC12, NFIX, NFATC3, PRR3,
TTC29, MRPL41, TNFRSF14, CCDC9, LSM10, TOMM6, WDR46, ZNF213, TIGAR, ZNHIT6, C11orf42, RASD1, LRRC71, MTMR7, MRGPRF, DAXX, SERPINB6, JRK, RPL22, CSRNP1, SLC26A1, APC, SLC44A1, TSTD2, SACK1H,
COL6A5, TTYH1, NDUFA11, GBP5, HTR3B, ARHGAP26, PLIN2, ACCSL, SLC14A1, FOXM1, SUN2, LCE2C, CST8, TSPYL2, SLC38A9, ANKRD40, POU4F1, CPPED1, GCKR, MLX, INTU, OR5D3, PPP3R2, ADGRL1, KBTBD7,
DPYS, KLHL5, PCF11, TTC9, LACTBL1, COA3, ZNF564, PLIN4, MAGEB2, SCAP, SLC4A1AP, IL13RA2, SYCP3, PAFAH2, LTA4H, MSTN, BRSK1, ATG3, BIRC3, SNRPD1, PET117, HNRNPA3, FBXW5, TRIM63, LRP4,
TUBB2A, RAC2, SNRNP27, HAVCR2, RILPL2, ARMCX3, GNL2, CCDC13, KIAA1614, SFSWAP, CYP27B1, XRCC5, ASPN, ABL2, PDZD7, SH3GL2, MRPL4, HDAC8, TMEM212, OPRM1, NSD1, RANBP2, ZNF462, TMT1B, DRD1,
SAXO2, ADIRF, CLPP, CCDC85B, SPTLC2, FLNB, USP4, ELMOD1, TRBJ2-2P, SELENOT, PON2, GMPPA, PDS5B, GLE1, CYP4X1, CDKN1B, TRPV2, DCAF11, ZNF208, NAB2, LSM3, DORIP1, CALML4, LILRB2, FOXQ1,
INHBA, PSMD8, ANXA4, NECTIN1, HCAR1, ZNF8, FKSG59, SDSL, VCF2, OR8U3, VEPH1, RASA3, CIC, PRDM2, RAB13, DCSTAMP, ZNF177, BNIP1, SMARCAL1, WDR19, LRRC34, MCF2L2, CSRP3, CRIP2, NEIL3,
BANF1, CDKN2AIP, PCCA, CRTAC1, AP4E1, GLB1L3, TOB2, PALM3, TMEM218, FAXDC2, CYGB, PTTG2, MRPL53, SNRNP200, CEP350, BAG1, FAM204A, TMEM139, CPSF6, ANXA1, IFI16, DNAJC12, CYP46A1, NPHP1, FLYWCH2,
MICALL2, CLEC12A, ANKK1, GAREM1, NPTX2, SAC3D1, CCDC32, FZD3, SENP6, MIF4GD, MCM5, FBXO27, DTNB, CCDC33, ZNF160, CNOT8, FCHSD2, RASAL2, ATP5F1D, BAZ2A, NEUROG3, SCHIP1, PPIP5K2, MRPL33, LMAN2L,
ANKLE2, LAMP2, AJUBA, MTUS2, RIMBP2, CHMP2B, IGSF6, MUTYH, MMP12, ARPP21, GNG4, PPP1R10, BCDIN3D, NFX1, ITGA1, SEMA4D, ANGPTL5, NAV2, MECP2, CYP4F11, ZNF688, LZTS3, ACSS2, OR7A17, NAA60,
FBN2, PGM2L1, TTL, FANCB, NUFIP1, HIF3A, HIKESHI, CNNM3, SLC27A4, MZB1, ST13, FZD2, CEP85L, SNAPC5, FIBCD1, TMEM39B, BTN2A1, MAPRE2, TAGAP, AADACL3, PTGS1, PEX16, MYORG, MYO1G, DTX2,
UGT2B28, GFM2, TEX28, TESPA1, TELO2, NIPA2, TCEA1, CNKSR3, HDDC3, TUBA1B, DEAF1, ZNF619, ARMCX1, IGF1R, MYL5, SLC35A2, EXD3, LCORL, INAVA, AMPD1, TRIP13, CHRNB3, PLXNA2, GIT2, LPL,
NAA10, IFNW1, ZNF528, ANKRD6, CUL7, RRAS, MRLN, FANCC, COL5A3, DOCK10, NFKBIE, CUTA, GAL3ST2, OR2B3, MTERF3, GRIP1, GPR35, KRTAP9-2, PDZD2, RAB2B, CHST11, R3HCC1, ANKRD13B, NCBP2AS2, ALDH8A1,
ALDH7A1, RPA2, ELOA, GRHPR, OR8H2, PYCR2, ZNF641, PNPLA6, AVIL, CFAP410, SH2B3, CNIH3, GRIP2, SLC16A13, PTHLH, CUL9, LIMS1, MT1E, GPRC5A, AAMP, NOMO3, AGAP5, CRAMP1, SLITRK2, PLA2G2E,
GTSF1, OR11A1, ID1, VPREB3, CREG2, PREX1, ANKRD33B, RELN, ZNG1B, BTBD8, SYCP2L, NOP9, WDR13, PSMD1, HS1BP3, IGHV2-5, SLC35B2, HMG20B, KCNIP4, TRBJ2-7, BBOX1, STARD3NL, CYTH3, TSTD3P, CEP78,
SNX31, TRAJ7, DTL, ACACA, SPEF1, CHRNB1, CKS1B, LOC402624, C10orf53, MSL3, CCDC172, LAPTM4A, ZNF507, MALRD1, KBTBD2, SPHK2, SETD6, PLEKHG4B, ERMN, ARL10, PIGV, DDX11, PPP2R5A, ADAM7, CAV2,
UBLCP1, SRM, GOLGA8A, PEA15, FAM111B, PROSER1, MRPS17, WDR49, LOXHD1, RAB36, TMX2, CD79A, PLEKHH3, OSBPL10, GPD1L, ZNF710, NAA38, SERHL2, DRAP1, ZFPL1, KDM2A, PTPN2, CCK, ZNF554, BANK1,
COL12A1, ARFRP1, NEU1, ESR2, UCN2, OR12D3, GFER, ZBTB1, ARF3, MLLT10, GEM, SCML1, RPS18, DLK2, PLCB3, PCDHB13, OR8D2, MYSM1, IL23A, AMER3, CBLN3, KLC1, EEF1B2, CHURC1-FNTB, DRC11L,
ROPN1, NOTCH1, ADAM23, C11orf16, TWF2, RANGAP1, PCYOX1L, B3GALNT2, WBP4, MRPL14, FBXO25, ZNF449, LRP6, AP1G1, PITX2, POPDC3, ADNP, IGSF10, UNC45B, NKIRAS1, ANGEL1, PLEKHS1, CRLF1, PCDHGA12, GATA2,
C8orf58, ERICH1, DIO2, NIPSNAP1, SERINC5, DCTN4, MELK, C1orf162, IRGQ, CLBA1, EFL1, ABCF1, FAM3A, PSMA5, ASAP2, FAM240B, KISS1, MT-CYB, CPNE1, KRTAP13-4, RBBP7, PLS3, ACOT9, CCDC70, SERAC1,
NRIP2, ABCB9, XRCC1, ATP2C1, MSRA, GPR39, TUSC3, IFI35, ANKRD11, PSPC1, TRAJ30, SPAG4, BTK, CXCL12, EHBP1, AP4M1, CELSR2, NDUFB1, YES1, TEX15, CCDC142, CYB561A3, POLQ, GALNT2, PIGL,
OGT, PSMC1, STX10, IGLV5-45, NUP155, DBR1, RAB39B, TRAJ9, PCDHGA7, KDM3B, ARHGAP9, DCPS, MAP2K1, TANK, CTNNBIP1, FRK, GIPR, TRIM29, FAM110A, MDM2, ANKUB1, UGT2B10, ATXN2L, RALGDS, PRICKLE4,
ZBTB8A, EPHX2, RTN2, BCAR1, L3MBTL2, DGKH, EIF3L, NEO1, PDCD6, SP140L, GLS2, TTC17, MSX2, RBP3, SEMA5A, CNTN5, DNAJB14, ASB5, GFRA2, CPNE3, LRRC9, CCDC38, PEAK3, ASCC2, RAB10,
ZNF141, RETREG3, USP17L7, SDC4, SEPTIN12, ZCWPW2, SMARCB1, JCAD, ACSS1, AP3B1, BCL2A1, CCNI, SPATA1, GPC2, DNAJC15, LMNTD2, NAE1, RAB21, MINDY2, SH3PXD2A, NPW, PTGR1, NTMT2, FYTTD1, ZNF17,
KIF2A, NR2F1, HGH1, DOC2B, AFF1, NFKBIZ, ELP3, SVBP, RUNDC3B, TLX3, MTRNR2L3, SYT2, SLC39A14, NUDT13, LMF1, HTN3, CRNKL1, SEC61A1, AK7, PER1, TLR10, C9orf43, KRTAP2-4, POP7, ELP1,
HSPH1, FAM9B, LYSMD4, GRK6, GZMA, SOAT2, SP1, HK1, C16orf86, RIOX1, SAYSD1, RCBTB1, RGL2, SHF, AMY2A, EGR3, COLQ, RB1CC1, TEX101, KHDC4, TMEM25, NAPG, MINAR2, TAX1BP3, POGZ,
TRAPPC14, SNX27, LHX1, RNF138, CEBPD, ALDH3A2, WEE2, SV2A, TBC1D1, GNAO1, KRTAP13-2, STK33, PABIR3, FAM167A, KIAA1191, FCGR2A, ESRP2, PPP1R36, SLC9A1, FAM171A2, GCNT1, CAP2, MTRFR, ZSCAN5B, SDS

Transcription factor: CEBPB (CCAAT enhancer binding protein beta)
